MROH8 (Homo sapiens): relations recorded in curated interaction databases

MROH8 interacts with APP (BioGRID) [PMID 21832049]; BIRC3 (BioGRID) [PMID 30948266]; FOXA1 (BioGRID) [PMID 27926873]; RNF123 (BioGRID) [PMID 29676528].